# Natural Killer Cell Fat CL:0000623

Organism: Mus musculus
Source: Enrichr library Tabula Muris
Set type: marker genes of a cell type
Resource: https://tabula-muris.ds.czbiohub.org/

Genes (69):
Baiap3, Ccl4, Ccl5, Cd160, Cd2, Cd244a, Cd247, Cd28, Cd7, Cd96, Clnk, Cma1, Cst7, Ctsw, Cxcr3, Cysltr2, Dok2, Dusp5, Eomes, Gimap4, Gimap5, Gimap7, Gzma, Gzmb, Hcst,
Ifng, Il12rb2, Il18r1, Il18rap, Il2rb, Il2rg, Itgal, Itgb2, Klrc1, Klrc2, Klrc3, Klrd1, Klrg1, Klrk1, Lck, Ncr1, Nkg7, Ppm1j, Prf1, Prkcq, Ptpn22, Ptprcap, Rab37, Rac2, S1pr5,
Samd3, Selplg, Serpinb9, Sh2d1a, Sh2d2a, Skap1, Spn, Stat4, Styk1, Sytl3, Tbc1d10c, Tbx21, Tmsb15a, Tnfrsf18, Tnfrsf9, Txk, Vps37b, Xcl1, Zap70
